Organism: Homo sapiens
Source: GeneSigDB
Tissue: Breast
Study organism: Human
Platform: Custom cDNA Array
Source paper: PMID 18508997, Table2b1

Genes (17):
BMI1, RUNX3, GSPT1, C1QC, EXOC1, CAB39, INTS12, PIP5K1B, CERT1, ABCA5, GALNT13, OSBPL8, SNAPC3, DYRK2, SLC27A1, SLC11A2, SLCO3A1

Signature: Breast_Cappelletti08_19genes_ResponderToremifene_down
Table 2 Genes negatively associated with response to pre-operative toremifene treatment   in women aged 65 years or older with operable or locally advanced ER-positive breast cancer
